Organism: Xenopus laevis
Source: Alliance of Genome Resources disease annotations
Evidence codes: IEA electronic annotation

Associated genes (6):
- b2m.S (beta-2-microglobulin S homeolog): implicated via orthology, IEA based on B2M (Hsa)
- il6.L (interleukin 6 L homeolog): marker via orthology, IEA based on IL6 (Hsa)
- col2a1.L (collagen, type II, alpha 1 L homeolog): implicated via orthology, IEA based on COL2A1 (Hsa)
- il6.S (interleukin 6 S homeolog): marker via orthology, IEA based on IL6 (Hsa)
- col2a1.S (collagen, type II, alpha 1 S homeolog): implicated via orthology, IEA based on COL2A1 (Hsa)
- b2m.L (beta-2-microglobulin L homeolog): implicated via orthology, IEA based on B2M (Hsa)

Further genes annotated to more specific terms (41):
ace.L, adipoq.L, adipoq.S, ano6.L, aspn.L, aspn.S, ccr2.L, ccr2.S, crp.2.L, crp.2.S, crp.4.L, crp.L, cyp1a1.L, cyp1a1.S, irak1.L, irak1.S, jak2.L, jak2.S, kdm5a.L, kdm5a.S, lta.L, lta.S, mmp1.L, mmp1.S, mmp3.L,
mthfr.L, mthfr.S, pecam1.L, pecam1.S, ptger4.L, ptger4.S, ptpn22.L, sod2.L, sod2.S, stat3.L, stat4.L, tap2.L, tnf.L, tnf.S, vip.L, vip.S

Disease: spondyloarthropathy
Heterogeneous group of arthritic diseases sharing clinical and radiologic features. They are associated with the HLA-B27 ANTIGEN and some with a triggering infection. Most involve the axial joints in the SPINE, particularly the SACROILIAC JOINT, but can also involve asymmetric peripheral joints. Subsets include ANKYLOSING SPONDYLITIS; REACTIVE ARTHRITIS; PSORIATIC ARTHRITIS; and others.
Identifier: DOID:1123
Synonyms: spondarthropathy; spondylarthrosis; spondyloarthropathies
Parent terms: is a arthropathy
Child terms with annotated genes: reactive arthritis (5); spondylitis (29); psoriatic arthritis (18)
